Organism: Homo sapiens
Source: ChEA3 tissue library, osteoblast
Content: genes co-expressed with the factor in samples of this tissue

Co-expressed genes (300):
FOS, COL11A2, CCN1, TDRD6, ZMYND15, EGR3, GABRE, LAMP5, IGLVV-66, RP11-408A13.2, RP11-790J24.2, C1DP3, CTC-512J14.1, FTLP19, OR13C9, RAC1P8, RP11-97I14.1, RP3-508D13.1, IGKV3D-7, RP11-1030E3.2, ZNF847P, ADGRG7, ABI2, GPR33, SEPTIN10P1,
OR13C1P, RPL7P4, STH, PTF1A, NPM1P4, BUD31P2, RPL19P1, UBL5P4, MASP2, KLF2, ZC3H12B, BNIP3P39, DIO2, SLITRK6, NFKBIZ, BTLA, TLR5, HSPE1P7, CNTD1, GRIK1, KRT16, CXCL16, KCTD12, RP5-933K21.2, AC104634.3,
CRB3P1, RP11-216P16.4, OLR1, ATP6V1B1, CALM2P2, AC016717.1, ADAMTS17, RPS4XP3, CTD-2183H9.3, KLHDC9, RP11-775L16.1, RP11-96C23.11, RPL23AP40, NR4A1, ATP1A2, OR52N3P, KIF3A, RP11-967K21.2, RP11-10A7.1, RP11-644F5.10, NPR3, MIOXP1, HMGN1P28, DRC11, CSTP2,
SLC4A4, RP11-70F11.2, GJE1, RP11-114F3.5, WNK1, BMS1P3, NAALADL2, TMEM50B, KCNA4, UNC5D, PON2, TRAM1, CTBP2P5, CRYGS, BIVM, ACOT12, CEACAM19, EPHA1, RGS11, ZNF248, RP11-795F19.5, CD27, MFAP5, ATAT1, PSMD7P1,
FHDC1, RPRD2, BAG2, RDH5, RCAN2, TINAG, RP11-166B2.1, CSAD, DLX6, RIMS3, FNDC1, SAXO4, SGK2, AC132008.1, NUB1, CTD-2623N2.3, PSAT1P3, SLC22A5, TJP1, FAM8A1, ZNF10, OLFML2A, RANP4, GOLGA6L5P, RP4-635E18.9,
MT-CYB, NTRK2, FAM131B, TCF7L2, PIGK, CFAP70, OGA, POGZ, ZBED3, SRSF11, SLC38A2, IGFBP5, METTL14, SLC44A2, PNISR, RP11-59K5.1, CFAP418, CYP4X1, RNPC3, DCAF5, CLCC1, KRT86, TREX2, LEPR, FBXO11,
FNBP4, NEO1, ZFP3, MARCO, UBXN2B, SEC31B, MTND4P29, ETFDH, IFNA16, TIGD7, SLC25A27, NPIPB5, USP8P1, USP48, RP11-419C5.2, CDRT4, PPIEL, C6orf89, FGF7, BMS1P1, SLC12A1, IZUMO4, PRKAR1A, COLQ, RBM26,
AC006509.7, RP11-193H5.8, ZNF251, OVGP1, RSL24D1P2, RP11-667M19.9, AMY2B, RP11-49C9.2, ALDH5A1, RP4-791K14.2, ZNF302, WIPF2, BCLAF3, RP3-425C14.6, PJVK, CCDC146, CCNI, DCAF8, IFT80, GPR37, UROC1, HCG9P5, HNRNPA1P49, RSL24D1P11, RIMKLB,
GABBR1, HMGB3P7, NFAT5, COL14A1, FHL2, AMACR, RP11-1396O13.22, FCHSD2, NT5C2, TXNP4, TRMT13, SIPA1L1, FBXL7, RHPN1, RP11-310H4.6, STRCP1, MT-ND4L, SENP7, RP11-848P1.9, MT-ND5, PGGT1BP2, NKTR, RAVER2, RHOB, BICRAL,
SIDT2, PIAS1, EDDM3A, RPL5P30, EBF3, SCAF8, VPS36, ZNF540, ZNF83, USP25, ANK2, RCOR3, OR7E14P, ATF7, CCDC80, NFE2L2, OR8R1P, SOS1, C5, ERP44, XAGE5, DDX5, GTF2I, RPL5P28, SESN3,
MID1, KRT16P3, DUX4L51, USP42, NCBP3, PRDM15, SRRM1, ZMAT3, CNTNAP3P5, SUMO2P15, AC104843.3, ZNF605, RP11-753C18.8, GSTA4, TSPAN3, BCKDHB, PIGZ, ZMAT1, MBD6, GPCPD1, ARHGEF37, RP11-259P15.4, GLT8D1, CLTRN, RNF103,
TNFRSF25, SPIN3, RP1-37N7.6, PREPL, GOLM2, SUPT7L, MYSM1, RPL6P27, GABPA, NAB1, PLEKHG4, GNAL, NALCN, FHIP1B, NKAIN2, RP11-384K6.6, VAMP4, ALG13, FHL1, PHF12, PLAGL1, PRPF39, GOLGA8A, CTSO, ALDH1L2

Transcription factor: EGR1 (early growth response 1)
